Gene list: sclerosis of foot bone
Species: Homo sapiens
Database: Harmonizome dataset GWASdb SNP-Phenotype Associations
Description: An elevation in bone density in one or more foot bones. Sclerosis is normally detected on a radiograph as an area of increased opacity. (Human Phenotype Ontology, HP_0100925)
Link: http://jjwanglab.org/gwasdb/gwasdb2/gwasdb2/go_trait/HP:0100925
Set type: phenotype
Association: gene-phenotype associations by manual GWAS curation
Measurement: genetic association by data aggregation from genome-wide association and other genetic association studies

Genes (365):
HLA-DRA, IL23R, STAT4, TSBP1, LPP, ATG16L1, NOTCH4, TNXB, BLTP1, OTUD3, ATXN2, ITGAM, HLA-DPA1, ERBB3, BAG6, TAP2, MCCD1, CARINH, HLA-F-AS1, EHMT2, CLEC16A, HLA-DMB, C2, NAA25, CD58,
NKX2-3, ETS1, CTSH, HLA-DQA2, HLA-DQB2, HLA-DRB4, IL13, EVI5, TAGAP, ZGPAT, CFB, TRAF1, TNFRSF1A, TNFSF14, AHI1, TNPO3, LACC1, BTNL2, PUS10, TNIP1, HLA-DQA1, TNFAIP3, GSDMB, CEP43, MST1,
MMEL1, BACH2, GLIS3, ANKRD55, CD86, SIRPG, IL2RA, HLA-DMA, CCR6, CD69, IFIH1, PRKD2, CYP24A1, METTL1, CDSN, PSORS1C1, POU5F1, CTLA4, CBLB, STAT3, SP140, PTPN2, TNFSF15, TCF19, SLC30A7,
KIF1B, BANK1, RNF5, BRD2, NCOA5, SPRED2, PPT2, CDKAL1, ZMIZ1, STAT2, LOC100506459, ITLN1, JAZF1, INAVA, ATXN2L, AGAP2, HORMAD2, SBNO2, DHX16, ICOSLG, AGER, TIMMDC1, MALT1, CD247, CD6,
IGF2, PHRF1, DKKL1, MAPK1, ZNF767P, SKAP2, ICOS, RNASEL, HLA-DPB1, PXK, PLEK, PVT1, ARHGAP31, CD40, CLECL1, CD226, SPATA2, MPV17L2, MERTK, C6orf15, ADAD1, SLC15A2, UBASH3A, BATF, CIMAP1B,
IL7R, CTNNA3, MLANA, ZFP90, LOC100506047, SLC44A4, IL17REL, MACIR, FAM107A, HLA-F, RPS6KB1, KCNMA1, ZBTB46, MANBA, SOX5, PRRC2A, HSPA1L, WHR1, MGAT5, EPS15L1, SKIC2, HCG22, HACE1, PRKRA, SPEF2,
LOC100294145, NELFE, SAE1, AK5, SUMF1, MSH5, MPHOSPH9, MYNN, SNHG28, TMEM39A, CLSTN2, SYK, GRB10, ARHGEF10, GPC5, PVR, ZNF433, KIF21B, VAV2, TRIM31, KANK1, MUCL3, LINC01551, ASAP1, PDZRN4,
CSMD1, LEKR1, NDFIP1, DNAJB11, RAPGEF5, RPL5, RREB1, RELN, FCRL3, NRXN1, MOG, C1GALT1, ALPK2, TRIM2, EGFL6, CHST12, PLCL2, NLRP11, CARMIL1, SLC24A3, TIAM1, TOGARAM2, TLL1, PCSK5, YWHAG,
MET, AXDND1, OPCML, TG, KPNB1, IL12A, LOC100506023, NCKAP5, GPR75-ASB3, SAMD12, VTI1A, POPDC3, POU2F3, FHIT, DDX39B, IMMP2L, HSDL1, ETV6, CDH18, PCDH7, DYSF, DIPK1A, ELMO1, ERBB4, PHACTR2,
HS6ST3, TRIM10, HDAC9, SDCBP2, NXN, TBC1D4, CLDN14, RNF213, PARD3B, TNKS, SMAD3, EFNA5, APBB1IP, MCTP2, CNDP2, GRM7, DGKQ, DPPA2, PKIA, HEMK1, RBMS3, CCHCR1, MAML3, GATC, CYFIP1,
NKAIN2, ALDH1A2, EVA1A, HSD17B2, CD300A, ZNF423, NSD1, CASK, COL27A1, SLIT3, NPHS2, DENND1A, ERG, TGFBR3, LRRC4C, PSORS1C2, ANKRD26P3, GRIK1, NRG1, GALNT17, CTNND2, STX8, E2F5, MAGEB10, TNP2,
RBFOX1, TRAPPC9, ST6GALNAC3, LOC388210, CACNA2D1, CPVL, MUC22, PTCHD1-AS, CPE, KSR2, ARHGEF12, CADM2, MUC21, SYN3, ZBTB20, CRACD, CPNE4, AACS, RIN2, BABAM2, ARHGEF3, TRIM26, ASB3, APOM, DNAAF4,
A2ML1, PLXNA2, CNTN6, ROBO2, OSBP2, NCF4, IL6, EPHA6, SFSWAP, LOC158435, RPS6KA1, ARHGAP17, PPP3CA, ZFP69, IL7, RAB3B, HNRNPLL, RRP1B, ALK, ARMC9, GFI1, AGBL1, KDM4C, TSPAN16, IRAK2,
GRIK4, GIMAP1-GIMAP5, DSCAML1, NOL10, TENM4, CENPM, AGPAT1, CHODL, RSPO2, NPAS3, C1QB, SUSD3, DOCK2, SORBS2, CADPS2, FBXO32, USP8, HPGDS, DNM3, LRRK1, UNC5B, PTGER3, CTNNA2, ICAM3, PDZD2,
CDH11, TTYH2, IL12RB2, HAPLN1, COL25A1, PAK5, TAFA1, MXD1, HDGFL3, DIAPH1, CYB5B, LOC440600, KLRB1, DSCAM, STK39
